# NBBCC

Organism: Homo sapiens
Source: DSigDB
Evidence: ChEMBL activity

Targets (5):
- CYP3A4 (cytochrome P450 family 3 subfamily A member 4): AC50 25118.9 nM; Potency 25118.9 nM
- CYP2C19 (cytochrome P450 family 2 subfamily C member 19): AC50 5011.87 nM; Potency 5011.9 nM
- CYP2C9 (cytochrome P450 family 2 subfamily C member 9): Potency 7943.3 nM; AC50 7943.28 nM
- CYP1A2 (cytochrome P450 family 1 subfamily A member 2): AC50 158.49 nM
- SMN1; SMN2: Potency 28183.8 nM; Potency 17782.8 nM
